Organism: Homo sapiens
Source: Alliance of Genome Resources disease annotations
Evidence codes: IAGP association of genotype and phenotype; IEA electronic annotation

Associated genes (2):
- RRM2B (ribonucleotide reductase regulatory TP53 inducible subunit M2B): implicated, IAGP
- TWNK (twinkle mtDNA helicase): implicated via orthology, IEA based on mtDNA-helicase (Dme)

Disease: autosomal dominant progressive external ophthalmoplegia with mitochondrial DNA deletions 5
A chronic progressive external ophthalmoplegia that has material basis in heterozygous mutation in the RRM2B gene on chromosome 8q22.3.
Identifier: DOID:0111518
Synonyms: autosomal dominant progressive external ophthalmoplegia 5; PEOA5
Parent terms: is a autosomal dominant disease; is a chronic progressive external ophthalmoplegia
